FAD binding (GO:0071949)
Caenorhabditis elegans, WormEnrichr library GO Molecular Function 2018

Set type: genes annotated to a Gene Ontology molecular function

Genes (10):
- hpo-19 (NADH-cytochrome b5 reductase)
- Y9C9A.16 (Sulfide:quinone oxidoreductase, mitochondrial)
- dhgd-1 (D-2-hydroxyglutarate dehydrogenase, mitochondrial)
- mthf-1 (putative methylenetetrahydrofolate reductase (NADPH))
- Y52B11A.3 (Cytochrome-b5 reductase;cytochrome-b5 reductase)
- T05H4.4 (NADH-cytochrome b5 reductase)
- ads-1 (Alkyldihydroxyacetonephosphate synthase)
- prdh-1 (Proline dehydrogenase 1, mitochondrial)
- sqrd-1 (FAD/NAD(P)-binding domain-containing protein;Pyr_redox_2 domain-containing protein;Sulfide:quinone oxidoreductase, mitochondrial)
- cblc-1 (MMACHC-like protein)
